apical ectoplasmic specialization
Canis lupus familiaris, Gene Ontology annotations

Testis-specific junction between mature spermatids and Sertoli cells at the luminal end of the Sertoli cell.

Identifier: GO:0061831
Synonyms: apical ES
Parent terms: is a cell-cell junction
Aspect: cellular component
Evidence codes: IEA electronic annotation

Genes annotated directly (1):
- ASB17 (ankyrin repeat and SOCS box containing 17): is active in, IEA
